Kinase: ACVR1B (activin A receptor type 1B)
Species: Homo sapiens
Database: KEA3, PIPs library
Content: binding partners predicted by PIPs

Interacting proteins (77):
- CDK4 (cyclin dependent kinase 4)
- KLHL5 (kelch like family member 5)
- PARD6G (par-6 family cell polarity regulator gamma)
- ACAP2 (ArfGAP with coiled-coil, ankyrin repeat and PH domains 2)
- CAMK2A (calcium/calmodulin dependent protein kinase II alpha)
- SQSTM1 (sequestosome 1)
- STIP1 (stress induced phosphoprotein 1)
- PARD6B (par-6 family cell polarity regulator beta)
- DUSP29 (dual specificity phosphatase 29)
- TNNT2 (troponin T2, cardiac type)
- SMAD2 (SMAD family member 2)
- SMAD9 (SMAD family member 9)
- ARF3 (ARF GTPase 3)
- ARL5B (ARF like GTPase 5B)
- ACVR2A (activin A receptor type 2A)
- CSNK2A1 (casein kinase 2 alpha 1)
- CREBBP (CREB binding lysine acetyltransferase)
- INHBB (inhibin subunit beta B)
- GNB1 (G protein subunit beta 1)
- JUP (junction plakoglobin)
- MAPK9 (mitogen-activated protein kinase 9)
- SOCS7 (suppressor of cytokine signaling 7)
- OSR2 (odd-skipped related transciption factor 2)
- CBL (Cbl proto-oncogene)
- NUP214 (nucleoporin 214)
- ARHGAP12 (Rho GTPase activating protein 12)
- MCM3 (minichromosome maintenance complex component 3)
- ABI1 (abl interactor 1)
- VEGFD (vascular endothelial growth factor D)
- RAB33A (RAB33A, member RAS oncogene family)
- DUSP13B (dual specificity phosphatase 13B)
- INHBA (inhibin subunit beta A)
- ARHGEF7 (Rho guanine nucleotide exchange factor 7)
- SMAD3 (SMAD family member 3)
- FLT1 (fms related receptor tyrosine kinase 1)
- RAB36 (RAB36, member RAS oncogene family)
- CGA (glycoprotein hormones, alpha polypeptide)
- AURKA (aurora kinase A)
- RAN (RAN, member RAS oncogene family)
- NUAK1 (NUAK family kinase 1)
- RAB35 (RAB35, member RAS oncogene family)
- UBA52 (ubiquitin A-52 residue ribosomal protein fusion product 1)
- STOML2 (stomatin like 2)
- HGS (hepatocyte growth factor-regulated tyrosine kinase substrate)
- DUSP14 (dual specificity phosphatase 14)
- MAPK8 (mitogen-activated protein kinase 8)
- MAPK1 (mitogen-activated protein kinase 1)
- DAB1 (DAB adaptor protein 1)
- TEC (tec protein tyrosine kinase)
- CTNNB1 (catenin beta 1)
- ACVRL1 (activin A receptor like type 1)
- CHN2 (chimerin 2)
- IRF3 (interferon regulatory factor 3)
- ACVR1 (activin A receptor type 1)
- RAB3A (RAB3A, member RAS oncogene family)
- TGFBR1 (transforming growth factor beta receptor 1)
- RHEB (Ras homolog, mTORC1 binding)
- DUSP21 (dual specificity phosphatase 21)
- EPS8 (EGFR pathway substrate 8, signaling adaptor)
- RBL1 (RB transcriptional corepressor like 1)
- NEK7 (NIMA related kinase 7)
- RIT1 (Ras like without CAAX 1)
- SMAD4 (SMAD family member 4)
- SHB (SH2 domain containing adaptor protein B)
- RAB38 (RAB38, member RAS oncogene family)
- ARHGEF6 (Rac/Cdc42 guanine nucleotide exchange factor 6)
- GMCL2 (germ cell-less 2, spermatogenesis associated)
- GNA12 (G protein subunit alpha 12)
- JUN (Jun proto-oncogene, AP-1 transcription factor subunit)
- TGFB1 (transforming growth factor beta 1)
- CRKL (CRK like proto-oncogene, adaptor protein)
- TOB1 (transducer of ERBB2, 1)
- AXIN1 (axin 1)
- RALGPS1 (Ral GEF with PH domain and SH3 binding motif 1)
- RAB6C (RAB6C, member RAS oncogene family)
- MAPK3 (mitogen-activated protein kinase 3)
- CIITA (class II major histocompatibility complex transactivator)
